Organism: Homo sapiens
Source: Enrichr library DisGeNET
Set type: genes associated with a disease
Resource: https://www.disgenet.org

Genes (57):
- ELN (elastin)
- IL17A (interleukin 17A)
- NLRP3 (NLR family pyrin domain containing 3)
- MT-CO2 (mitochondrially encoded cytochrome c oxidase II)
- APOA1 (apolipoprotein A1)
- FASLG (Fas ligand)
- NFKB1 (nuclear factor kappa B subunit 1)
- ARG1 (arginase 1)
- NOS2 (nitric oxide synthase 2)
- SFTPD (surfactant protein D)
- CASP1 (caspase 1)
- PRKCB (protein kinase C beta)
- CCL7 (C-C motif chemokine ligand 7)
- CSF2 (colony stimulating factor 2)
- C4B (complement C4B (Chido/Rodgers blood group))
- INTS4 (integrator complex subunit 4)
- ARPC2 (actin related protein 2/3 complex subunit 2)
- IL1B (interleukin 1 beta)
- BMP7 (bone morphogenetic protein 7)
- AHR (aryl hydrocarbon receptor)
- IL1A (interleukin 1 alpha)
- IL1RN (interleukin 1 receptor antagonist)
- SLC11A1 (solute carrier family 11 member 1)
- PDZRN4 (PDZ domain containing ring finger 4)
- IL12B (interleukin 12B)
- CCL2 (C-C motif chemokine ligand 2)
- CASP3 (caspase 3)
- TGFB1 (transforming growth factor beta 1)
- C4A (complement C4A (Chido/Rodgers blood group))
- CPM (carboxypeptidase M)
- MMP13 (matrix metallopeptidase 13)
- HLA-DRB1 (major histocompatibility complex, class II, DR beta 1)
- PTGS2 (prostaglandin-endoperoxide synthase 2)
- MUC1 (mucin 1, cell surface associated)
- HNRNPA3 (heterogeneous nuclear ribonucleoprotein A3)
- WNT3 (Wnt family member 3)
- TNF (tumor necrosis factor)
- MIR486-1 (microRNA 486-1)
- FAM13A (family with sequence similarity 13 member A)
- CD36 (CD36 molecule (CD36 blood group))
- IGLL5 (immunoglobulin lambda like polypeptide 5)
- IFNG (interferon gamma)
- C4B_2 (complement component 4B (Chido/Rodgers blood group), copy 2)
- CHIA (chitinase acidic)
- HLA-B (major histocompatibility complex, class I, B)
- BW54
- BMS1P20 (BMS1 pseudogene 20)
- BBC3 (BCL2 binding component 3)
- HLA-DQB1 (major histocompatibility complex, class II, DQ beta 1)
- MGMT (O-6-methylguanine-DNA methyltransferase)
- IGLV@ (immunoglobulin lambda variable cluster)
- IL17F (interleukin 17F)
- TNFRSF6B (TNF receptor superfamily member 6b)
- SCGB1A1 (secretoglobin family 1A member 1)
- EGR1 (early growth response 1)
- FAS (Fas cell surface death receptor)
- GSTP1 (glutathione S-transferase pi 1)

Gene set: Silicosis
